Organism: Mus musculus
Source: Mouse Genome Informatics, Mammalian Phenotype annotations of single-gene genotypes

Genes whose perturbation gives this phenotype (5):
- Eif3c (eukaryotic translation initiation factor 3, subunit C): Eif3c<Xs>/Eif3c<+>
- Gli3 (GLI-Kruppel family member GLI3): Gli3<Xt-3H>/Gli3<+> PMID:5806166
- Hoxd13 (homeobox D13): Hoxd13<Dyc>/Hoxd13<Dyc> PMID:19546318
- Hxd: Hxd/Hxd<+>
- Ps (polysyndactyly): Ps/Ps<+> PMID:4309830

Further genes annotated to more specific terms (1):
- Hoxa13 (homeobox A13)

Phenotype: abnormal hallux morphology
any structural anomaly of the first or primary digit of the foot
Identifier: MP:0009049
Synonyms: abnormal big toe morphology; abnormal great toe morphology
Parent terms: is a abnormal digit morphology
Child terms with annotated genes: absent hallux (1)
